Compound: Tanshinone I
Species: Homo sapiens
Database: DSigDB
Evidence: ChEMBL activity

Targets (4):
- MAPT (microtubule associated protein tau): Potency 1995.3 nM
- KDM4A (lysine demethylase 4A): Potency 35481.3 nM
- POLB (DNA polymerase beta): Potency 19952.6 nM
- BAZ2B (bromodomain adjacent to zinc finger domain 2B): Potency 35481.3 nM
